ZNF695 (zinc finger protein 695)
Homo sapiens, ChEA3 tissue library, urinary

Content: genes co-expressed with the factor in samples of this tissue

Co-expressed genes (300):
CENPN, RP5-1065J22.4, NUP37, SGO1, RP4-803A2.2, NOL10, FAM86EP, GCSHP5, RP11-83J16.3, RP11-244E17.1, CYP4F32P, BEST4, AC073464.11, RPL32P9, RNF2P1, ENPP7P8, RP11-480I12.9, IQCC, RP4-665N4.4, SMPDL3B, OIP5, SNRPCP3, CTD-2116N17.1, CDRT15, RP11-96A1.4,
KDM4D, CDRT15P1, ANKRD18CP, GNPNAT1, AC005281.1, ZNF705D, KLF17P2, PLGLA, OSGEPL1, KRT18P34, DPH5, SYT14P1, RP1-131F15.2, CTC-459F4.6, MRPL42P4, PDZK1P1, RP11-322N21.2, GXYLT1P4, ENPP7P5, RPL12P14, C5orf34, LYPD8, TAF1A, GLYCAM1, RP11-645C24.4,
RPL23AP49, HEATR3, RP11-360D2.1, RP11-456J20.1, EXO5, ENPP7P7, DCST1, CLEC20A, RPL7P60, DFFBP1, AC010642.2, WHR1B, ERCC8, RP11-435F17.3, RP11-211N8.3, AC007040.11, AC073464.7, RP13-210D15.9, DUS2, RP11-192I24.1, HNRNPCP2, SHQ1, RP11-955H22.2, ZMYND10, NIPA2P1,
TRPC5OS, FTH1P8, LY6L, ERICH6, CD101, CTD-2302A16.2, AC016700.4, SAA4, RP11-23J9.3, DEFA10P, CDIPTOSP, CCDC179, AKR1C8, DAQB-331I12.15, BCRP1, RP11-113C12.4, RNF32, MT1DP, SCN3A, OR7E31P, ST3GAL1P1, ALG1L9P, OOSP1, RP11-690I21.3, CD177P1,
BCRP4, GNRHR, EMG1, ADSL, RP11-385J1.3, XX-CR54.1, RP11-10K17.3, DPPA2, AC073135.8, CICP6, RP11-576N17.3, RP11-335G20.7, AC007228.8, RP11-6L6.2, HSD3BP5, RP11-215A19.2, MUC22, RP11-351O2.2, ST13P5, RP11-392E22.5, CFAP99, AL450992.6, ETDB, RP11-513O17.1, RP11-986G18.3,
OR14A2, LRRC37A11P, AC007326.1, ABCB1, ALG10, PDZK1, DHX57, AC005041.11, OR5BA1P, CMTM2, C5orf67, OR4B2P, IMPA1P1, RP11-522B15.6, FIRRM, OR2A14, CCDC175, ADAM6, MTERF1, HSD3BP4, RP11-260N14.1, C11orf97, RNF2, TUBB8P7, RP11-267J23.4,
UCHL3, SCG3, SNX18P26, RP11-641A6.8, RP1-172N19.1, OR6M3P, GOLGA8IP, SFTA3, RP11-702H23.2, SLC25A52, RP11-51F16.9, RP11-79P5.3, CATSPERZ, NUS1P2, NOL12, ORC2, TRMT112P5, ACBD6, RP5-1061H20.3, RP11-402P6.13, SMIM2, XKR5, GLYATL1P1, GUCY2EP, R3HDML,
TUBA3E, RP11-265D19.6, POLDIP2, XXBAC-BPG32J3.20, TSGA10IP, AC007389.1, GRIFIN, DUXAP4, RP11-502M1.1, DGCR5, CCDC18, GLYATL1P2, CTB-161M19.2, PTP4A1P6, NVL, RP11-204M4.2, AGAP7P, ZNF839, NANP, FAM86B2, TRBV11-1, TBC1D31, SCAMP1, LEMD1, STARD6,
FAM187A, AKR1C7P, AC138028.1, LRRC8B, TBCE, UOX, RP11-475I24.9, DRICH1, HNRNPA1P9, RP11-408E5.4, LBX2, ENPP7P3, FAM91A1, CWF19L1, TMEM191B, CLDN34, OR2A42, ENPP7P14, PMM2, MT1CP, GAPDHS, RP3-369A17.2, LRCOL1, THAP9, KTI12,
RP13-210D15.4, FAM86KP, GSTCD, AC025263.3, SRD5A3, RP11-12A20.4, HMGN2P47, OR2AS1P, RP11-15H20.8, KRT18P12, RP11-723O4.3, RPS10P16, CFAP20DC, HSPA14, ROPN1L, GPN1, ANTXRL, RP11-157L3.10, RP3-461F17.3, METTL15, RP11-6B6.3, FTCDNL1, FAM86JP, REG3G, PYY2,
RP11-100G15.12, VENTXP6, AMD1P1, BMS1, WDR77, PDE4DIPP4, RP11-119J18.1, SENP8, RP11-343C2.7, LGALS17A, CTD-2574D22.6, RP11-346J10.2, NCAPGP2, RP11-214K3.25, LHX4, FBP2, RAB28, RP11-527L4.9, RP11-141C7.5, RP5-1059H15.1, RP11-363H12.1, RP11-134E15.1, RAB40AL, LAP3, POLR1E,
OR9I3P, MRPL35P1, MAD2L1, GTF2H2C, YWHAEP7, RUMY1, RP11-213G2.1, HNRNPA1P7, SAA2-SAA4, VMA12, ANKRD18EP, TUBA4B, CHRNB2, TPTE2P6, SASS6, MLEC, C3orf38, RP11-27I1.4, ANKRD30A, RP11-262H14.11, RP11-203P23.2, RP11-388E23.3, RP11-23J9.6, RPL23AP81, HMGN2P36
